argininosuccinic aciduria
Drosophila melanogaster, Alliance of Genome Resources disease annotations

An amino acid metabolic disorder that involves the accumulation of argininosuccinic acid (ASA) in the blood and urine.

Identifier: DOID:14755
Synonyms: arginino succinase deficiencies; Argininosuccinase Deficiency; arginino succinase deficiency; Argininosuccinate Acidemia; Argininosuccinate Acidemias; Argininosuccinate Lyase Deficiencies
Parent terms: is a urea cycle disorder
Evidence codes: IEA electronic annotation

Associated genes (1):
- Argl (Argininosuccinate lyase): implicated, CEA (TI{CRIMIC.TG4.1}Argl<CR02434-TG4.1>) PMID:38416643 | marker via orthology, IEA based on ASL (Hsa) | implicated via orthology, IEA based on ASL (Hsa), Asl (Mmu)
